Organism: Homo sapiens
Source: Probes & Drugs

Targets (5):
- AURKA (aurora kinase A): biochemical pActivity 6.43
- CCNA1 (cyclin A1): biochemical pActivity 5.44
- CCNA2 (cyclin A2): biochemical pActivity 5.44
- CDK2 (cyclin dependent kinase 2): biochemical pActivity 5.44
- TTK (TTK protein kinase): biochemical pActivity 7.68

Compound: PD083838
